Xylenes
Homo sapiens, Harmonizome dataset CTD Gene-Chemical Interactions

Link: http://ctdbase.org/detail.go?type=chem&acc=D014992
Set type: chemical
Association: gene-chemical associations by manual literature curation
Measurement: association by literature curation

Genes (10):
- ALB (albumin)
- CAT (catalase)
- CXCL2 (C-X-C motif chemokine ligand 2)
- HSPA5 (heat shock protein family A (Hsp70) member 5)
- IL1A (interleukin 1 alpha)
- NTF3 (neurotrophin 3)
- POR (cytochrome p450 oxidoreductase)
- SLC6A2 (solute carrier family 6 member 2)
- TAC1 (tachykinin precursor 1)
- TRPV1 (transient receptor potential cation channel subfamily V member 1)
